MP_ABNORMAL_CIRCULATING_ALANINE_LEVEL
Mus musculus, MSigDB 2026.2.Mm, Mammalian Phenotype Ontology

aberrant concentration in the blood of alanine, an alpha-amino acid that consists of propionic acid bearing an amino substituent at position 2

Exact source: MP:0030672

Members (9):
Mlxip, Slc38a3, Dbt, Dao, Pdk4, Bckdhb, Slc43a2, Hpcal1, Slc25a4
